# VAPB

Organism: Homo sapiens
Source: Harmonizome dataset Pathway Commons Protein-Protein Interactions
Set type: interacting protein
Association: protein-protein associations from low-throughput or high-throughput protein-protein interaction data
Measurement: association by data aggregation

VAMP (vesicle-associated membrane protein)-associated protein B and C. The protein encoded by this gene is a type IV membrane protein found in plasma and intracellular vesicle membranes. The encoded protein is found as a homodimer and as a heterodimer with VAPA. This protein also can interact with VAMP1 and VAMP2 and may be involved in vesicle trafficking. [provided by RefSeq, Jul 2008] (NCBI Entrez Gene Database, 9217)

Genes (888):
ABI1 ABR ACADM ACAP2 ACOT11 ACSF2 ACSL3 ACTBL2 ACTN4 ADAM10 ADRM1 AGK AHNAK AIDA AKAP1 AKAP11 AKAP19 AKAP5 AKAP7 AKAP9 AKT1S1 ANAPC7 ANKFY1 ANKRD11 ANXA1
ANXA11 ANXA2 ANXA3 ANXA4 ANXA5 ANXA6 ANXA7 ANXA9 AP1G1 AP1M2 AP1S1 AP2A1 AP2A2 AP2B1 AP2M1 AP3B1 AP3D1 AP3M1 AP3S1 APBA2 APPL2 ARAF ARAP1 ARAP3 ARCN1
ARF1 ARF4 ARF6 ARFGEF1 ARFGEF2 ARFRP1 ARHGAP1 ARHGAP17 ARHGAP18 ARHGAP35 ARHGAP8 ARHGEF1 ARHGEF10L ARHGEF2 ARHGEF26 ARL1 ARL15 ARL2 ARL5A ARL6IP1 ARL8A ARL8B ASAH1 ASPSCR1 ATAD3A
ATAD3B ATG3 ATG5 ATG7 ATM ATP1A1 ATP2A2 ATP2A3 ATP5F1C ATP6AP2 ATP6V0C ATP6V0D1 ATP6V1A ATP6V1B2 ATP6V1C1 ATP6V1C2 ATP6V1D ATP6V1E1 ATP6V1G1 ATP6V1H ATR BAG2 BAG6 BAIAP2 BASP1
BAZ1A BAZ1B BCAP29 BCAP31 BCCIP BET1 BIN1 BLOC1S1 BLOC1S2 BLOC1S4 BLOC1S5 BLOC1S6 BNIP1 CAB39 CACYBP CADPS2 CALM1 CALR CANX CASK CCDC50 CCND1 CCT3 CCT4 CCT5
CDC23 CDC37 CDC42 CDC42BPB CDC42BPG CDC42SE2 CDC5L CDIPT CDK1 CDK11A CDK4 CDK5 CDK5RAP2 CENPV CERT1 CFL1 CHD3 CHD4 CHEK1 CHMP1A CHMP1B CHMP2A CHMP5 CHMP6 CHP1
CIB1 CISD2 CKAP5 CLASP2 CLCN7 CLN5 CLPB CLTA CLTC CNN2 CNP CNPY3 COG3 COG4 COG5 COMMD3 COPB1 COPB2 COPE COPG1 COPZ1 COXFA4 CPLX1 CPNE1 CPNE3
CSNK1A1 CSNK1D CSNK2A2 CTNNB1 CTNND1 CTSA CUX1 DCAF7 DCTN2 DCTN3 DDOST DEGS1 DGKK DGKQ DHCR7 DIAPH1 DIDO1 DNAJA1 DNAJA2 DNAJB2 DNAJB6 DNAJB8 DNAJC10 DNM1L DNM2
DNMBP DOCK1 DOCK5 DOCK6 DOP1B DST DTNBP1 DUSP3 DYNC1H1 DYNC1I2 DYNC1LI1 DYNC1LI2 DYNLL1 DYNLRB1 DYRK1A E2F1 ECI2 ECSIT EEF1G EGFR EHD1 EHD4 EIF2B1 EIF2B2 EIF2B3
EIF2B4 EIF2B5 EIF2D EIF3C EIF3E ELAVL1 ELMO3 ENO1 EPB41L2 EPB41L5 EPHA2 EPHB2 EPS8 EPS8L2 EPS8L3 ERBB2 ERBB3 ERBIN ERGIC1 ERGIC2 ERGIC3 ERLIN1 ERLIN2 ERRFI1 EXOC1
EXOC2 EXOC3 EXOC4 EXOC5 EXOC6 EXOC7 EXOC8 EXPH5 FAF1 FECH FERMT1 FGD3 FGD4 FGFR1OP2 FIG4 FKBP8 FLII FLNA FLNB FLOT1 FNBP1L FRMPD3 GAA GADD45GIP1 GALC
GAPVD1 GBA1 GBF1 GCH1 GDI2 GET3 GET4 GIGYF2 GLYR1 GM2A GNA11 GNAI1 GNAI2 GNAI3 GNAQ GNAS GNB1 GNB2 GNB3 GNB4 GOLGA7 GOLIM4 GOLPH3 GOLPH3L GOLT1B
GOPC GOSR1 GOSR2 GPR161 GPRC5A GPT2 GRB2 GRIPAP1 GRTP1 GSK3B GTPBP1 H2BC13 HACD3 HAUS1 HAUS3 HAX1 HCFC1 HERC2 HGS HIP1 HIP1R HLA-B HLA-C HNRNPA0 HNRNPC
HNRNPH2 HOOK1 HOOK2 HSP90AA1 HSP90AB1 HSPA1B HSPA4L HSPA5 HSPD1 HSPE1 HTT ILK ILKAP INSIG1 IPCEF1 IQGAP1 IQGAP2 IQGAP3 IRF9 IRS4 IST1 ITPK1 ITPRIP JAK1 KBTBD6
KDELR2 KHDRBS1 KIF11 KIF1A KIF20B KIF2A KIF4A KIF5B KIFC1 KLC1 KLC2 KLC4 KNTC1 LAMP1 LAMP2 LAMTOR3 LANCL1 LEMD3 LGMN LGR5 LIN7C LMO7 LRBA LRCH4 LRP10
LRPPRC LRRC59 LSG1 LYN MAD2L1 MAP1B MAP1S MAP2K2 MAP2K3 MAP2K4 MAP7D1 MAPK1 MAPK13 MAPK14 MAPK3 MAPK7 MAPK8 MAPK8IP3 MAPKAPK2 MAPKAPK3 MAPRE1 MARCKS MARK2 MCM2 MDM2
MGST1 MIF MOB1A MOB1B MOB4 MON2 MOSPD2 MPST MTNR1A MTOR MVB12A MVP MYH9 MYO1A MYO1C MYO6 MYO7B MYOF N4BP3 NAAA NAGLU NAP1L1 NAPA NAPG NCAPG
NCSTN NEDD1 NEK6 NEK9 NEU1 NEURL4 NF1 NF2 NIBAN2 NKIRAS2 NPM1 NRAS NRBP1 NRF1 NSF NSMCE3 NUDC NUP153 NUP50 NXPE4 OSBP OSBP2 OSBPL10 OSBPL11 OSBPL2
OSBPL3 OSBPL6 OSBPL8 OSBPL9 OXCT1 OXSR1 PACSIN2 PALM2AKAP2 PCTP PCYOX1 PDCD4 PDCD6 PDCD6IP PDE4DIP PDIA6 PDS5A PDS5B PDZD8 PGAM5 PGRMC1 PHB1 PHB2 PHLDA2 PHLDA3 PICK1
PIK3C2B PIK3R1 PIK3R4 PIN1 PITPNA PITPNB PITPNM1 PITRM1 PKDREJ PKN2 PKP2 PLA2G4A PLA2G4B PLEC PLEK2 PLEKHA1 PLEKHA2 PLEKHA5 PLEKHA7 PLEKHF2 PLEKHG3 PLEKHH1 PLIN3 PLK1 PLP2
PLS1 PMF1 POLDIP3 PPIA PPM1A PPM1B PPP1CA PPP1CB PPP1R7 PPP1R9B PPP2CA PPP2CB PPP2R1A PPP2R1B PPP2R2A PPP4R3A PPP5C PPT1 PRAF2 PRDX1 PRKAA1 PRKAB1 PRKACA PRKACB PRKACG
PRKAG1 PRKAR1A PRKAR1B PRKAR2A PRKAR2B PRKCD PRKDC PSAP PSEN1 PSMD11 PSMD12 PSMD6 PSMD7 PTK2 PTK2B PTP4A1 PTPN1 PTPN6 PTPN9 RAB10 RAB11B RAB13 RAB14 RAB17 RAB18
RAB19 RAB1A RAB1B RAB20 RAB21 RAB23 RAB25 RAB2A RAB33B RAB35 RAB3GAP1 RAB3GAP2 RAB43 RAB5A RAB5B RAB5C RAB6A RAB7A RAB8A RAB9A RABAC1 RABEP1 RABL2A RABL3 RABL6
RAC1 RACGAP1 RACK1 RAD17 RALA RALB RAN RANBP1 RANBP17 RANGAP1 RAP1A RAP1GDS1 RAP2B RAPGEF4 RASL11A RASSF1 RASSF3 RB1 RBX1 REPS1 RFC2 RFC3 RFC4 RGPD6 RHEB
RHOA RHOF RHOG RHOT1 RHOT2 RIC8A RIF1 RIMS1 RIN1 RINT1 RMDN3 RMND1 RNF41 ROCK1 RPN2 RPS2 RPS6KA1 RPS6KA3 RPS6KA4 RPS6KA5 RRAS RRAS2 RSF1 RSU1 RTN3
RUFY1 S100A14 S100A16 SACM1L SAR1A SCAF4 SCAMP1 SCAMP2 SCAMP3 SCAMP4 SCARB2 SCFD1 SCFD2 SCP2 SCYL1 SDF4 SEC22B SEC23A SEC31A SEC61A1 SEC61B SEC61G SEL1L SELENBP1 SEPTIN10
SEPTIN11 SEPTIN14 SEPTIN2 SEPTIN7 SEPTIN8 SEPTIN9 SFT2D2 SFT2D3 SGK3 SGPL1 SH2D3A SH3BP1 SH3GL2 SH3GLB1 SH3GLB2 SHB SHD SIGMAR1 SIKE1 SKP1 SLC25A1 SLC25A3 SLC25A33 SLC25A5 SLC25A6
SLC30A9 SLC39A7 SLC3A2 SLIRP SLMAP SMAD2 SMAD4 SMC1A SMC2 SMC3 SMC4 SMPD4 SMYD3 SNAP23 SNAP29 SNAPIN SNF8 SNPH SNTB2 SNX1 SNX12 SNX13 SNX14 SNX15 SNX17
SNX2 SNX27 SNX3 SNX4 SNX5 SNX6 SNX7 SNX8 SNX9 SPC25 SPECC1L SPTBN1 SPTBN4 SSB SSR1 STAG1 STAM STAMBPL1 STARD10 STARD5 STARD7 STAT1 STAT3 STAT5A STAT5B
STAT6 STEAP3 STK3 STK38 STK39 STK4 STMN1 STOML2 STRIP1 STRN STRN3 STRN4 STX12 STX16 STX17 STX18 STX1A STX1B STX2 STX3 STX4 STX5 STX7 STXBP2 STXBP3
SUMO2 SUN2 SWAP70 SYK SYNE2 SYNJ2BP SYTL4 TAGLN2 TAOK1 TAOK3 TAP1 TAP2 TBC1D1 TBC1D10B TBC1D15 TBC1D17 TBC1D4 TBC1D9B TEC TELO2 TFRC TGFBRAP1 THEM6 TIMM21 TIMM50
TJP1 TJP2 TLN1 TLN2 TM9SF1 TMED1 TMED10 TMEM109 TMEM33 TNFAIP2 TNFAIP8 TNK1 TOM1 TP53BP2 TPI1 TPX2 TRAP1 TRAPPC3 TRAPPC4 TRAPPC5 TRIM24 TRIM28 TRRAP TSC1 TSG101
TTC1 TTC19 TTI1 TUBA1A TUBB TUBB4B TUBGCP2 TUFM TXLNA TXLNG TXN UBASH3B UBC UBL4A UCHL3 UHRF1 ULK3 UNC93B1 UQCRFS1 URGCP USE1 USH1C USO1 USP19 USP20
USP8 USP9X VAC14 VAMP1 VAMP2 VAMP3 VAMP7 VAMP8 VAPA VASP VAV2 VCL VCP VDAC3 VHL VIPAS39 VKORC1 VPS11 VPS16 VPS18 VPS25 VPS26A VPS28 VPS29 VPS33A
VPS33B VPS35 VPS36 VPS37B VPS39 VPS45 VPS4A VPS4B VPS51 VPS52 VRK1 VTA1 VTI1A WASF2 WASH2P WASHC2A WASHC4 WASHC5 WASL WDFY1 WDFY3 WDR44 WLS WRAP73 XPO4
XPO7 XPOT YIF1A YIPF5 YKT6 YWHAQ ZFPL1 ZFYVE1 ZFYVE27 ZNF770 ZW10 ZWILCH ZWINT

Link: http://www.ncbi.nlm.nih.gov/gene/9217
